HP_ABNORMALITY_OF_THE_DISTAL_PHALANX_OF_THE_3RD_FINGER
Homo sapiens, MSigDB 2026.2.Hs, Human Phenotype Ontology

Abnormality of the distal phalanx of the 3rd finger

Exact source: HP:0009357

Members (6):
COL2A1 FGFR2 GNAS HOXA13 NSDHL TWIST1
